# primary germ layer

Organism: Danio rerio
Source: FishEnrichr library Anatomy GeneRIF Predicted zscore
Set type: genes predicted for the term from their co-expression with genes already linked to it

Genes (34):
akap12b, alcamb, amotl2a, ccnd1, cemip2, ddx39ab, dld, dvl2, etv4, fbl, fbn3, fgf3, fgfr1a, frem1b, fzd7b, gli2b, gpc4, greb1, hdac1, hmcn2, lama1, lamb1a, net1, ptch2, rbmx,
sae1, smarca4a, smo, snai1a, sulf1, vangl2, wls, wnt5b, yap1
